ALX1 (ALX homeobox 1)
Homo sapiens, ChEA3, Enrichr query co-occurrence library

Content: the 300 genes that most often appear with the factor in gene lists submitted for enrichment analysis

Co-occurring genes (297):
PITX2 AURKB LEF1 FOXC1 TWIST1 OSER1 TBX15 TFAP2A GATA3 MECOM NR2F2 MEIS2 SLC6A15 PRRX1 BHLHE40 MSX1 MEIS1 SOX9 EN1 DKK1 CYP1B1 DLEC1 MSX2 LPAR1 SIX1
EGR1 FBN2 TFAP2C DDR2 FOXD1 TINAGL1 PAX6 DLK1 ISL1 SHOX2 FLRT2 SNAI2 CCN1 SLC6A2 ZIC1 ALX4 CXCL10 EYA4 WNT5A SFRP1 THBS1 TBX18 TBX2 NR4A2 FOXG1
NR2F1 POU3F2 FOS PAX3 PXDN EBF1 HAS2 MAFB SFRP2 EMX2 COL1A1 EBF2 NCOA3 LHX2 TBX3 FOXC2 DUSP6 FST TGFB2 LUM RUNX1 CDH19 ATF3 KLF4 FOXA1
CPA4 COL12A1 GBX2 PDGFRA NPRL3 ADAMTS1 PCDH10 SLIT2 IGFBP5 VCAM1 CDH11 BMP4 DLX1 FOXD3 CADPS2 FOXF2 GDF15 FOXP2 RSPO3 ADAMTS5 DLX5 GATA6 CYP26B1 SOX11 PROX1
HMGA2 POU4F1 CXXC1 SALL1 DDIT4 PAX9 ALDH1A2 SPOCK1 MME SOX2 VCAN SMIM29 WT1 PCDH7 EOMES PCDH17 POSTN RUNX3 CADM1 SULF1 COL11A1 ETV1 RUNX1T1 GATA2 BARX1
EDNRB MYC PBX1 LGALSL ZEB2 HOOK1 VSIG2 SOX6 IRX3 SIX2 PLPPR3 TNC PCDHB16 PRDM1 DCN EYA1 TAGLN POPDC1 GAS1 HOXD10 NFIB FZD9 HEY2 EGR2 ID2
PTGS2 LOXL2 TGFBI EBF3 OSR2 RARB COL3A1 SERPINB8 BNC2 PPARG SIM1 LHX1 CDH2 IGFBP3 MEF2C HOXB7 MEOX2 IRX1 PTP4A3 COL1A2 FLI1 ZBTB16 PXMP2 GFRA1 CCN2
CXCR4 ID4 DLX2 ENPP2 ZIC2 PITX1 NEFM DUSP5 SATB2 JUN PLA2G4A HOXA5 SLITRK5 SERPINE2 RGS2 ONECUT2 ERBB4 HLX HOXD8 LHFPL3 FGFR1 TFAP2B HHIP EPHA4 ZFHX3
SOCS2 CDH6 HHAT IRX5 COLEC12 IGFBP2 FGFR2 GLI3 GATA4 OTX2 CELSR1 EN2 ASIC2 DUSP4 SYT1 SGK1 ARID5B COL2A1 LHX9 BDNF DKK2 GSC GPC6 LMX1B CXCL12
CCND2 BTG2 ZFHX4 PAPPA HOXB2 FOXQ1 DAB2 HMCN1 COL5A1 PAX7 CACNA1A CDX2 OTX1 IGF2BP1 HOXD11 NFIA SEMA3A ETS1 KCNMA1 EFNA5 HOXA7 ALDH1A3 FIGN HOXD9 EDNRA
TRIB2 NEFL CCDC80 ACTA2 ESRRG LHX8 ASCL1 PCDH9 SEMA6A PMAIP1 SLIT1 SOX10 PRICKLE1 DPYSL3 SLC7A11 PENK EFNB2 DSP PCDH8 HOXC10 CDKN1A HOXD13 FRZB PRDM16 NR4A3
FOXP1 CAV1 CCND1 MMP2 SP8 THBS2 EPAS1 NELL2 FHL2 EFEMP1 EDIL3 EPHA2 SEMA3C EGR3 KRT18 VGLL3 CD44 PKNOX2 KIF26B FOXA2 HAND2 MAF
